GO term: positive regulation of dipeptide transmembrane transport
Species: Rattus norvegicus
Database: Gene Ontology annotations
Description: Any process that activates or increases the frequency, rate or extent of dipeptide transmembrane transport.
Identifier: GO:2001150
Synonyms: positive regulation of dipeptide membrane transport
Parent terms: is a positive regulation of transmembrane transport; is a positive regulation of dipeptide transport; is a regulation of dipeptide transmembrane transport
Regulates: positively regulates dipeptide transmembrane transport
Aspect: biological process
Evidence codes: IEA electronic annotation; ISO sequence orthology; ISS sequence or structural similarity

Genes annotated directly (2):
- Ca2 (carbonic anhydrase 2): involved in, ISS; IEA; ISO
- Slc26a6 (solute carrier family 26 member 6): involved in, ISO
